Organism: Homo sapiens
Source: CellMarker 2.0
Tissue: Fetal kidney
Condition: normal

Marker genes (8):
- LAMP5 (lysosome associated membrane protein 5): experiment (PMID 30789893)
- KLK6 (kallikrein related peptidase 6): experiment (PMID 30789893)
- EMID1 (EMI domain containing 1): experiment (PMID 30789893)
- PCP4 (Purkinje cell protein 4): experiment (PMID 30789893)
- PAX8 (paired box 8): experiment (PMID 30789893)
- SFRP2 (secreted frizzled related protein 2): experiment (PMID 30789893)
- LHX1 (LIM homeobox 1): experiment (PMID 30789893)
- CCND1 (cyclin D1): experiment (PMID 30789893)

Cell type: Renal vesicle & comma-shaped body cell, Fetal kidney
Papers: Single-cell transcriptomics reveals gene expression dynamics of human fetal kidney development. PLoS biology 2019 (PMID 30789893)
